Pyelonephritis
Homo sapiens, Harmonizome dataset DISEASES Text-mining Gene-Disease Association Evidence Scores 2025

Set type: disease
Association: gene-disease associations from automated text-mining of biomedical literature
Measurement: association by text-mining

Genes (336):
CRP ALB UBAC1 UPK1A IL6 LCN2 UMOD TLR4 STRADB RNASE7 SLC5A2 REN PAPOLG IL1B KCNIP1 TNF CXCL8 INS VIM PCDH8 GPT ACE HAVCR1 HABP2 CXCR1
CD248 UPK3A B2M OGA NPHS1 IREB2 OXA1L CD4 F2 TLR5 STX2 IL10 TLR2 IL1A IFNG PTH CST3 CAMP F3 AMBP CD55 CCL2 STX1A RNASE6 MPO
EPO CXCL1 TLR1 DEFB1 TGFB1 LTF IL2 CD8A IL17A DPEP1 NR3C2 MDH2 RNF112 ST8SIA2 OPRD1 C3 AQP2 CSF3 MYD88 DPP4 GLI3 AZU1 AGT ATP12A IL18
ATP4A IL4 FN1 AVP CD68 KRT7 GPT2 UPK1B IRF3 PRADC1 DEFB4A UPK2 SLC5A1 TMEM174 PTPRC EQTN CXCL10 CASP1 HP CXCR2 MME SERPINC1 PTX3 CCL5 APOL1
PRTN3 CRIP3 MTOR GLP1R ITGAX ICAM1 THBD RASD2 KRT20 ADAMTS13 PAX2 CCL20 GCG CCL3 DEFA5 NPPB PXDNL IFNB1 PXDN SLC22A8 PLA2R1 TREM1 SERPINE1 ESPL1 AGXT
CXCL2 CXCL9 POMC KLK3 CD19 ATP6V1B1 ITGAM C5AR1 NLRP3 CSF2 CCL4 HAMP CKM PLG TIRAP CKMT2 CKMT1B HLA-A CKB CXCL5 CA2 IRF7 GAPDH CYP3A4 ACE2
PIK3C2A FCGR3B FCGR3A LY96 LCN1 MGAM MMP9 IL5 SCNN1G CX3CL1 RNASE8 OXT VWF SI RAD51 NFKB1 TLR9 PGF CEACAM5 MIF MBL2 SIGIRR SCGB1A1 LRP2 FGF23
PRKD1 IL1RN CHRM3 PTGS2 JUN CD34 IFNA1 CES5A AKT1 MB EDN1 KIT SLC12A1 FOS ADM LBP SAA1 EFEMP1 IL13 C4A CD46 ACTB HPSE2 EGF PAX8
SLC4A1 AVPR2 SPP1 CX3CR1 KNG1 ELANE CCDC160 SERPINA1 CD86 HMGB1 EMD ERVFRD-1 ERV3-1 ESM1 CEACAM3 DNAH8 PKHD1 NPHS2 PPIG FOXP3 TG TLR3 NCAM1 NPPA STAT3
TIMP1 ACR CASP3 SAA2 RNASE3 FLII HLA-B ERVW-1 MMP8 TLR6 WT1 OPRM1 TNXB BCL2 TP53 FABP1 BMP7 CXCL12 S100A7 GATA3 AQP1 PIGR LEP MCU CFP
DEFA4 SDC1 IRAK3 CEACAM6 ENG SDHB RNF123 CR2 IGFBP7 IL9 CTLA4 GUCY2D CDH1 ACP7 REXO2 ORM2 FCGR1A SELP CFH TBPL1 SYP ACO1 NFAT5 UPK3B TNFRSF8
PLAT SELE IL7 ITGB2 AGTR1 MUC1 PLXDC1 F7 SLC5A11 TIMP2 CEACAM21 A2M CD40LG CCR5 CD38 PKD1 ORM1 CCR2 HMOX1 VCAM1 CD80 CUBN RNASE4 C5AR2 CXCL13
MIOX SUFU TTR PYCARD SELL TNFSF13B EYA1 CD163 MCOLN3 G6PD IL15 CASP4 IL1R1 SLC9A3 PECAM1 GGT6 TLR10 HBD GBGT1 HSPD1 ADIPOQ S100A8 HIF1A RBMS2 REL
XDH MAPK3 LTA GGT7 LGALS3 STAP2 CFB CLEC4E RNASET2 H6PD CD40
